RFX1 (regulatory factor X1)
Homo sapiens, ChEA3 tissue library, retina

Content: genes co-expressed with the factor in samples of this tissue

Co-expressed genes (300):
ZNF628, PTPN23, NCOR2, ZNF524, ZBTB45, SF3A2, MAP1S, MED16, AKT1S1, RAB5C, BCKDK, SCAMP4, ZNF579, JOSD2, LMF2, SCAF1, SH3GL1, INF2, POLR2E, YIPF2, ATG2A, MED15, SLC38A12, LRFN3, TMEM184B,
COMT, AP2A1, COPE, PIK3R2, SPHK2, RAB1B, PPARD, SNAPC2, TMEM115, TRAF7, CLPTM1, MAP2K2, PGAP6, PRKCSH, TM9SF1, RNF26, CPTP, RAVER1, MLLT1, CIC, BTBD2, CYB5R3, NFIX, TMUB1, PIGQ,
WDR24, TBC1D10B, PRR12, FAM174C, TADA3, MAP2K7, ZC3H3, SLC35E4, RNPEPL1, CCDC106, CCDC61, SCYL1, CASKIN2, GPAA1, RNH1, EPHX1, PTPA, CASTOR1, FBXL9P, MBD3, HPS1, LYPLA2, SNX17, TGFB1, SHISA4,
NPRL3, SLC35A4, UBXN6, CAPN1, ISOC2, TIMM13, PGLS, XKR8, AC112497.1, RFXANK, BCAR1, CHERP, GAMT, RELA, MAP3K11, SLC35B2, NCKAP5L, CORO1B, PPP6R1, COASY, FAM234A, NR1H2, SKI, ARAP1, CRAT,
ALG12, ABCD1, SCAMP2, HSF1, SURF4, SLC25A1, CTSD, FBXW5, TSPO, LAMTOR1, MED25, PAK4, ARHGDIA, FGFRL1, GIT1, PCYT2, MVB12A, NSMF, CTDSP1, EMD, UNC45A, ARAF, TBC1D22A, SMPD1, SYMPK,
RAD23A, ATP13A1, AGPAT2, DDA1, HOMER3, GSTT2B, ZDHHC1, GGN, AC018755.16, NUCB1, XAB2, SETD1A, UNC93B1, SEPTIN9, SLC10A3, RHBDD3, MIEN1, SLC25A39, STRN4, NINJ1, PNPLA6, SDF4, B9D2, TSC22D4, RPLP1,
PPDPF, LMAN2, HSPBP1, ZFPL1, SHARPIN, DAP, SLC67A1, EPHX4, FBXW9, TMEM214, GFUS, SPATA20, GNB2, GIPC1, FKBP8, ABCB8, CD81, RITA1, NACC1, ZNF358, SHKBP1, SPNS1, PRR22, SLC9A1, SYDE1,
CA5BP1, RPL28, SLC35C1, VAC14, SIRT6, C1QTNF12, GET3, SORBS3, SCAMP3, SLC61A1, GPR137, ELOVL1, NME4, CANT1, GALK1, TMEM143, AP2S1, PSKH1, BCR, BORCS8-MEF2B, TTYH3, PCNX3, YIF1A, BABAM1, MVP,
MROH1, SLC9A8, HLA-C, NECTIN2, SLC39A13, LRRC41, SSNA1, GRAMD1A, GLIS2, ABHD17A, NCLN, RBM42, INTS5, GPS1, TMEM129, RNF123, PLXNB3, VPS9D1, CDC42EP1, KIAA2013, DGCR6L, TCF25, MBOAT7, CDPF1, R3HDM4,
UBN1, HDAC10, GYS1, ALG3, DOLK, ZNF837, POLRMTP1, ZBTB42, MRPL28, C19orf47, NUDT22, HLA-H, TMCO4, ERF, ZSWIM8, MAN2B1, PTPN1, RXRA, VASN, MRPL12, FURIN, PLPPR2, TMEM161A, MUL1, TUBGCP2,
WIZ, BCAP31, AGTRAP, MAPK7, MRPL38, SGTA, NACC2, IL17RC, CCDC22, MXD4, CC2D1A, JMJD8, WDR81, EIF3G, BCL9L, CDK2AP2, PIGT, GBA1, LRP10, PNKP, CUTA, ABCC1, FGD1, THAP7, NADK,
SERF2, TTC38, AKT1, INPPL1, POLDIP2, TSPAN4, ZNF319, PTGER1, RAI1, INTS1, BRI3, AP2M1, RP11-565P22.6, SLC12A4, TBL3, DNAJB12, ZNF865, MARVELD1, RAB34, SRM, ANKRD52, UBTD1, FDX2, SIX5, YIF1B
